Disease: autosomal dominant cutis laxa 2
Species: Danio rerio
Database: Alliance of Genome Resources disease annotations
Description: An autosomal dominant cutis laxa that has material basis in heterozygous mutation in the FBLN5 gene on chromosome 14q32.
Identifier: DOID:0070136
Synonyms: ADCL2
Parent terms: is a autosomal dominant cutis laxa
Evidence codes: IEA electronic annotation

Associated genes (1):
- fbln5 (fibulin 5): implicated via orthology, IEA based on FBLN5 (Hsa)
